Increased Circulating Bilirubin Level MP:0005344
Mus musculus, Enrichr library MGI Mammalian Phenotype Level 4 2024

Set type: genes associated with a phenotype
Resource: http://www.informatics.jax.org/

Genes (178):
Abcb11, Abcb4, Abcc2, Abcc3, Abcg2, Acsl5, Acy1, Add2, Agbl4, Agl, Ank1, Atp11c, Atp8b1, Baiap2l2, Barx2, Bbs4, Bcorl1, Becn1, C1ORF21, C2cd4b, C3, C5ORF34, Capn10, Casp4, Chtf18,
Clcn1, Clpp, Cnot3, Cog6, Col11a2, Crlf2, Csmd3, Csnk2a2, Ctsa, Cyp20a1, Cyp27b1, Cyp4b1, Cyp7a1, Dct, Dcun1d3, Degs1, Dnajc13, Dock6, Dock9, Dusp16, Dynll1, Enc1, Entpd5, Eps8l2, Fabp1,
Fah, Fam114a1, Fbxo7, Fech, Fis1, Foxo1, Gabpa, Galk2, Galnt3, Gdf10, Gfi1b, Gnb1l, Golga5, Gpc4, Gpi1, Grin3b, Hadha, Hk1, Hmbox1, Hnf1a, Hnf4a, Hycc1, Ifi27, Ift43, Il2,
Il6st, Ing2, Jag1, Kbtbd7, Kcnb2, Kctd1, Lactb, Lat, Ldha, Lgr5, Lrp6, Maf, Man2a1, Mfsd1, Mgrn1, Mmaa, Mrpl3, Ncoa3, Nfat5, Nfe2l2, Nr1h4, Nxn, Padi4, Parp11, Pbx3,
Pcdh9, Pde2a, Pdss2, Pfkm, Pi16, Pibf1, Pitpna, Pklr, Pkn2, Pla2g7, Pmel, Pon3, Ppp4c, Prdm13, Prelp, Prkab1, Prkag1, Psmc2, Rab3gap2, Rad1, Rapgef2, Rasa3, Rbm4b, Rbpj, Rdx,
Reg3a, Rhbdl1, Rint1, Riok2, Rnf125, Robo3, Setd6, Sh3bp4, Sh3tc1, Shfl, Sik3, Ska2, Slbp, Slc10a1, Slc29a3, Slc37a1, Slc44a4, Slc46a1, Slc6a20b, SLCO1B1, Smarca2, Smc5, Smg1, Sofu1, Spns2,
Spred2, Spta1, Sptb, Stx16, Susd6, Tax1bp3, Tex2, Thoc7, Timm8a1, Tlk1, Tmem127, Tmem37, Tmem63b, Tnks, Tpi1, Tulp3, Ube2d1, Unc93b1, Usp33, Usp53, Wdhd1, Wwox, Ywhab, Zbtb20, Zcchc3,
Zdhhc13, Zfand6, ZNF334
